acetyl-CoA transmembrane transporter activity
Gallus gallus, Gene Ontology annotations

Enables the transfer of acetyl-CoA from one side of a membrane to the other. Acetyl-CoA is a derivative of coenzyme A in which the sulfhydryl group is acetylated; it is a metabolite derived from several pathways (e.g. glycolysis, fatty acid oxidation, amino-acid catabolism) and is further metabolized by the tricarboxylic acid cycle. It is a key intermediate in lipid and terpenoid biosynthesis.

Identifier: GO:0008521
Parent terms: is a organophosphate ester transmembrane transporter activity; is a nucleobase-containing compound transmembrane transporter activity; is a sulfur compound transmembrane transporter activity
Aspect: molecular function
Evidence codes: IBA biological aspect of ancestor; IEA electronic annotation

Genes annotated directly (2):
- SLC25A47 (solute carrier family 25 member 47): enables, IEA
- SLC33A1 (solute carrier family 33 member 1): enables, IEA; IBA
